Relations of Homo sapiens STARD3 in curated interaction databases, through Pathway Commons

STARD3 interacts with AQP6 (IntAct/BioGRID) [PMID 32296183]; AVPR2 (BioGRID) [PMID 33961781]; BRINP2 (BioGRID) [PMID 33961781]; BSCL2 (BioGRID) [PMID 33961781]; CACNG4 (BioGRID) [PMID 33961781]; CALCOCO2 (HPRD) [PMID 16189514]; CBARP (IntAct/BioGRID) [PMID 28514442, 33961781]; CCDC85B (HPRD) [PMID 16189514]; CHRM3 (IntAct/BioGRID) [PMID 28514442, 33961781]; CLEC2D (IntAct/BioGRID) [PMID 28514442, 33961781]; CLEC4E (BioGRID) [PMID 33961781]; CREB3 (BioGRID) [PMID 21516116]; CST11 (BioGRID) [PMID 33961781]; CTXN1 (BioGRID) [PMID 33961781]; DAPK1 (IntAct/BioGRID) [PMID 29513927]; EDAR (BioGRID) [PMID 33961781]; ERGIC3 (IntAct/BioGRID) [PMID 26186194, 28514442, 33961781]; FAS (HPRD) [PMID 10978533]; FFAR1 (BioGRID) [PMID 33961781]; GCC1 (HPRD) [PMID 16189514]; GOPC (IntAct/BioGRID) [PMID 25416956]; GPR12 (BioGRID) [PMID 33961781]; GPR173 (BioGRID) [PMID 33961781]; GPRC5B (BioGRID) [PMID 33961781]; HEPACAM2 (BioGRID) [PMID 26186194].
STARD3 interacts with HIF1AN (HPRD) [PMID 16189514]; HLA-B (BioGRID) [PMID 33961781]; HLA-C (BioGRID) [PMID 33961781]; HLA-DRB1 (BioGRID) [PMID 33961781]; HLA-DRB3 (BioGRID) [PMID 33961781]; IFT20 (HPRD) [PMID 16189514]; IGHM (BioGRID) [PMID 33961781]; KAT5 (HPRD) [PMID 16189514]; KCNE3 (BioGRID) [PMID 33961781]; KCNMB2 (BioGRID) [PMID 33961781]; KCNMB3 (BioGRID) [PMID 33961781]; KLRB1 (BioGRID) [PMID 33961781]; KLRC1 (BioGRID) [PMID 33961781]; LAMP1 (BioGRID) [PMID 35271311]; LAMP2 (BioGRID) [PMID 34079125]; LAMP3 (BioGRID) [PMID 34079125]; LAMTOR1 (BioGRID) [PMID 34079125]; LMNA (BioGRID) [PMID 24623722]; LRRC25 (BioGRID) [PMID 33961781]; MANSC1 (IntAct/BioGRID) [PMID 28514442, 33961781]; MFSD4A (BioGRID) [PMID 33961781]; MME (IntAct/BioGRID) [PMID 28514442, 33961781]; MOSPD2 (IntAct) [PMID 29858488]; NIPAL1 (BioGRID) [PMID 33961781]; NPC1 (BioGRID) [PMID 33144569].
STARD3 interacts with OPRL1 (BioGRID) [PMID 33961781]; P2RX2 (IntAct/BioGRID) [PMID 28514442, 33961781]; PCDHGC4 (BioGRID) [PMID 33961781]; PMEL (IntAct/BioGRID) [PMID 28514442, 33961781]; RAB7A (BioGRID) [PMID 34432599]; RAB9A (BioGRID) [PMID 34079125]; RBCK1 (HPRD) [PMID 16189514]; RHOU (BioGRID) [PMID 31871319]; RHOXF2 (HPRD) [PMID 16189514]; RNF13 (BioGRID) [PMID 33961781]; RNF149 (BioGRID) [PMID 33961781]; RNF170 (IntAct/BioGRID) [PMID 32296183]; SDF4 (IntAct/BioGRID) [PMID 26186194, 28514442, 33961781]; SGCA (BioGRID) [PMID 33961781]; SIGMAR1 (HPRD) [PMID 16189514]; SLC15A1 (IntAct/BioGRID) [PMID 28514442, 33961781]; SLC1A1 (BioGRID) [PMID 33961781]; SLC22A2 (BioGRID) [PMID 33961781]; SPACA1 (IntAct/BioGRID) [PMID 26186194, 28514442, 33961781]; STK36 (BioGRID) [PMID 33961781]; TAS1R2 (BioGRID) [PMID 33961781]; TCEA2 (HPRD) [PMID 16169070]; TMEM231 (BioGRID) [PMID 33961781]; TMEM9B (BioGRID) [PMID 33961781]; TMPRSS11B (BioGRID) [PMID 33961781].
STARD3 interacts with TMPRSS5 (BioGRID) [PMID 33961781]; TRAF2 (HPRD) [PMID 16189514]; TRIM25 (BioGRID) [PMID 29117863]; TRIM27 (HPRD) [PMID 16189514]; TSPYL6 (IntAct/BioGRID) [PMID 28514442, 33961781]; TTYH1 (BioGRID) [PMID 33961781]; USHBP1 (HPRD) [PMID 16189514]; VAPA (IntAct) [PMID 24105263]; VAPB (IntAct/BioGRID) [PMID 24105263, 26186194, 33961781]; VIPR1 (BioGRID) [PMID 33961781]; VSIG4 (BioGRID) [PMID 33961781].